Gene list: cleavage stage embryo
Species: Drosophila melanogaster
Database: FlyEnrichr library Anatomy GeneRIF Predicted zscore
Set type: genes predicted for the term from their co-expression with genes already linked to it

Genes (12):
- Btk (Bruton tyrosine kinase)
- Delta (delta)
- Doc1 (Dorsocross1)
- Doc2 (Dorsocross2)
- Doc3 (Dorsocross3)
- fz (frizzled)
- Inx2 (Innexin 2)
- Inx3 (Innexin 3)
- nmo (nemo)
- shg (shotgun)
- Su(H) (Suppressor of Hairless)
- wg (wingless)
